# absent Schwann cells

Organism: Mus musculus
Source: Mouse Genome Informatics, Mammalian Phenotype annotations of single-gene genotypes

missing cells that sheath the axons of the peripheral nervous system

Genes whose perturbation gives this phenotype (3):
- Sox10 (SRY (sex determining region Y)-box 10): Sox10<tm1Weg>/Sox10<tm1Weg> PMID:29361054
- Nrg1 (neuregulin 1): Nrg1<tm1Lwr>/Nrg1<tm1Lwr> PMID:12495620
- Large1 (LARGE xylosyl- and glucuronyltransferase 1): Large1<myd>/Large1<myd> PMID:647395

Identifier: MP:0001108
Synonyms: absence of Schwann cells
Parent terms: is a decreased Schwann cell number
